Organism: Saccharomyces cerevisiae S288C
Source: Alliance of Genome Resources disease annotations
Evidence codes: IEA electronic annotation

Associated genes (1):
- KGD2 (dihydrolipoyl transsuccinylase): implicated via orthology, IEA based on DLST (Hsa)

Disease: pheochromocytoma/paraganglioma syndrome 7
A paraganglioma characterized by the development of neuroendocrine neoplasms, known as paragangliomas that has material_basis_in heterozygous mutation in the DLST gene on chromosome 14q24.
Identifier: DOID:0061222
Synonyms: DLST-RELATED CONDITION; Paragangliomas 7; PGL7; PPGL7
Parent terms: is a Hereditary Paraganglioma-Pheochromocytoma Syndromes
